Disease: vitamin B12-unresponsive methylmalonic acidemia type mut0
Species: Homo sapiens
Database: GenCC gene-disease validity submissions
Identifier: MONDO:0017360

Genes (1):
- MMUT (methylmalonyl-CoA mutase): supportive (autosomal recessive, Orphanet) PMID:20301409
